ribonucleoprotein granule (GO:0035770)
Mus musculus, miEAA, GO Annotations indirect mature

microRNAs (14):
- mmu-miR-466n-3p
- mmu-miR-466d-3p
- mmu-miR-3074-1-3p
- mmu-miR-301b-3p
- mmu-miR-467g
- mmu-miR-467f
- mmu-miR-669f-3p
- mmu-miR-466f-3p
- mmu-miR-297b-3p
- mmu-miR-466e-3p
- mmu-miR-669m-3p
- mmu-miR-9-5p
- mmu-miR-466a-3p
- mmu-miR-186-5p
